# positive regulation of JUN kinase activity

Organism: Bos taurus
Source: Gene Ontology annotations
Aspect: biological process
Evidence codes: ISS sequence or structural similarity

Any process that activates or increases the frequency, rate or extent of JUN kinase activity.

Genes annotated directly (1):
- MAP3K7 (mitogen-activated protein kinase kinase kinase 7): involved in, ISS

Identifier: GO:0043507
Synonyms: positive regulation of JUNK activity; up regulation of JNK activity; up-regulation of JNK activity; upregulation of JNK activity
Parent terms: is a positive regulation of MAP kinase activity; is a regulation of JUN kinase activity
